Gene set: Sodium in urine 30530 raw
Species: Homo sapiens
Database: Enrichr library UK Biobank GWAS v1
Set type: genes mapped to variants associated with a trait
Resource: https://www.ukbiobank.ac.uk/tag/gwas/

Genes (53):
ADH1B AHR ARPP21 BABAM2 BRINP1 CABCOCO1 CCDC171 CCDC71L CENPW CYP1A1 CYP2A6 DCDC1 DCTPP1 DDX6 DMD DNAJC1 ELOA2 FGF21 FTO GCKR GPR173 HLA-C HTR4 JMJD1C LONRF2
LRRN2 METTL15 METTL4 MLIP MLLT10 MLXIPL MMS22L NAV3 NOVA1 OR14J1 PCDH18 PKHD1 PRKD1 PRR20A QSOX2 RUNX1T1 SCN2A SIX1 SIX3 STK24 TCF4 TMEM161B TRPV1 TSNARE1 TSPYL2
UPB1 USP34 ZNF385D
